Organism: Macaca mulatta
Source: Gene Ontology annotations
Aspect: biological process
Evidence codes: IEA electronic annotation

Genes annotated directly (1):
- SARS1: involved in, IEA

GO term: seryl-tRNA aminoacylation
The process of coupling serine to seryl-tRNA, catalyzed by seryl-tRNA synthetase. The seryl-tRNA synthetase is a class-II synthetase. The activated amino acid is transferred to the 3'-OH group of a serine-accetping tRNA.
Identifier: GO:0006434
Parent terms: is a tRNA aminoacylation for protein translation
